# MP_INCREASED_MAMMARY_GLAND_EPITHELIAL_CELL_PROLIFERATION

Organism: Mus musculus
Source: MSigDB 2026.2.Mm, Mammalian Phenotype Ontology

increase in the expansion rate of the cells of the mammary gland epithelium by cell division

Members (6):
- Robo1 (roundabout guidance receptor 1)
- Ddr1 (discoidin domain receptor family, member 1)
- Ccne1 (cyclin E1)
- Cebpd (CCAAT/enhancer binding protein delta)
- Brca1 (breast cancer 1, early onset)
- Slc30a2 (solute carrier family 30 (zinc transporter), member 2)

Exact source: MP:0010173
